Dehydroepiandrosterone 3-glucuronide
Homo sapiens, Harmonizome dataset HMDB Metabolites of Enzymes

Link: http://www.hmdb.ca/metabolites/HMDB10348
Set type: metabolite
Association: protein-metabolite associations by manual literature curation
Measurement: association by literature curation

Genes (19):
- UGT1A6 (UDP glucuronosyltransferase family 1 member A6)
- UGT2B15 (UDP glucuronosyltransferase family 2 member B15)
- GUSB (glucuronidase beta)
- UGT1A10 (UDP glucuronosyltransferase family 1 member A10)
- UGT1A4 (UDP glucuronosyltransferase family 1 member A4)
- UGT2B4 (UDP glucuronosyltransferase family 2 member B4)
- UGT1A5 (UDP glucuronosyltransferase family 1 member A5)
- UGT2A3 (UDP glucuronosyltransferase family 2 member A3)
- UGT2B28 (UDP glucuronosyltransferase family 2 member B28)
- UGT1A8 (UDP glucuronosyltransferase family 1 member A8)
- UGT1A1 (UDP glucuronosyltransferase family 1 member A1)
- UGT2B11 (UDP glucuronosyltransferase family 2 member B11)
- UGT1A9 (UDP glucuronosyltransferase family 1 member A9)
- UGT2B17 (UDP glucuronosyltransferase family 2 member B17)
- UGT2B10 (UDP glucuronosyltransferase family 2 member B10)
- UGT1A7 (UDP glucuronosyltransferase family 1 member A7)
- UGT1A3 (UDP glucuronosyltransferase family 1 member A3)
- UGT2B7 (UDP glucuronosyltransferase family 2 member B7)
- UGT2A1 (UDP glucuronosyltransferase family 2 member A1 complex locus)
